SGSM2 (small G protein signaling modulator 2)
Homo sapiens, ChEA3 tissue library, adipose

Content: genes co-expressed with the factor in samples of this tissue

Co-expressed genes (300):
SIN3B, TEPSIN, ZNF316, CUL9, TUBGCP6, XAB2, ARAP1, MTA1, ZSWIM8, CROCC, LZTS2, EDC4, PTPN23, E4F1, HGS, KMT2B, CSNK1E, MAPK8IP3, PLXNB1, CPSF1, WDR81, CLCN7, HDAC10, MROH1, PNKP,
TSC2, GRAMD1A, SLC9A3, PCNX3, TJAP1, RUSC1, ABCA2, EHMT2, EML3, CRAMP1, GIGYF1, ZBED1, LZTR1, RP11-274B21.3, GAK, PLEKHM2, DENND4B, SEMA3F, RNF123, NISCH, SNRNP70, KIFC2, METTL17, NUMA1, MIB2,
SMTN, TYK2, PICK1, INTS11, TSPAN4, BAHCC1, CFAP410, GSDMD, ARRDC1, DENND6B, AKAP17A, FLYWCH1, RHOT2, POMT1, COL18A1, NEURL4, LAMB2, RIPOR1, CROCCP2, INPP5E, EME2, AP1G2, ARMC5, MAP3K6, MYO15B,
TAF1C, SLC25A29, SH2B1, ZNF205, INAFM1, MAN2C1, RTEL1-TNFRSF6B, TNFRSF14, ARHGEF1, MAPKBP1, VPS51, PIEZO1, TNK2, ENGASE, LRCH4, DGCR2, PATZ1, TMEM259, SLX1A, TCIRG1, TP53I13, ATG4B, FHIP2B, GRK2, MXD4,
CDK10, MZF1, INPPL1, CORO7, NPDC1, SIX5, EXD3, DGCR8, TEN1-CDK3, ARHGAP33, CAPN10, NYNRIN, H1-10, IDUA, LAMA5, VPS37B, WDR24, GALNS, RAB43, CABIN1, NPEPL1, ABHD17A, YPEL3, INTS1, ZBTB45,
PCED1A, SH3GLB2, TELO2, MICAL1, SPNS1, KDM4A, PACS2, JAG2, NUBP2, OGFOD2, NRN1L, LENG8, RASA4B, SCNN1D, TBC1D22A, NCK2, RNF166, SLC12A4, ADAMTSL4, STARD3, ZNF276, ZDHHC8, BCR, MINK1, SLC43A2,
TAOK2, ACAP3, SLC75A1, FBXL19, STK25, DGKD, XRCC3, RBM10, INF2, WDR90, MAFK, PPP1R9B, SLC8B1, PPP1R35, FLII, THAP3, PHRF1, DCAF15, C1orf159, RECQL5, SCRIB, AKAP8L, PKD1P6, UCKL1, FURIN,
WDTC1, HDAC7, KATNIP, CEP131, RP11-274B21.12, TRIP6, TBCD, DMPK, UPF1, P4HTM, WASH2P, HIP1R, PRPF31, TRMT2A, SPSB3, CCDC183, ZNF598, CSPG4, NOXA1, CACTIN, ATP13A1, RAB11FIP3, MED25, MAP3K11, IGHMBP2,
CAPN15, WASH6P, UBTF, SUN2, ING5, STRN4, LDB1, ARHGAP4, TRMT1, ARHGEF17, FZR1, CTBP1, ZFP41, SORBS3, KCP, TRMU, OSBPL5, WDR18, ANAPC2, PLXND1, CIC, TBC1D3B, ARHGEF25, SSBP4, BTBD2,
CARD19, RPS6KB2, MUS81, LTBP3, MOV10, OBSL1, ZC3H3, DEF8, PARP10, ZMIZ2, IFT140, NCKAP5L, NELFA, NDOR1, ULK1, CCDC154, EXOC3, RP11-5A19.5, HMCN2, LRCOL1, ABCA7, GTF3C2, SGSM3, NPIPA1, FKBP8,
MED15, DNM2, LEMD2, UNC93B1, EHBP1L1, SLC38A10, RP11-309L24.4, CHTF18, SF3A2, RNF126, BAHD1, LMF2, NUCB1, AXIN1, RASL10A, REXO1, CYBC1, PNPLA7, AC255361.1, CNOT12, ZNF512B, ATP13A2, ZSCAN18, SNAPC4, NLGN2,
SBF1, GBA2, JMJD8, MST1, KCTD13, SH3TC1, PLPPR2, PIDD1, PFKL, ATXN2L, ZNF783, ZBTB17, APBB3, FBXL6, CENPT, CHRD, MOGS, GPR162, TEX14BP, ADAMTS10, PIGQ, CPLX1, STK11IP, COQ8B, THBS3
